Gene list: Aplastic anemia
Species: Homo sapiens
Database: Enrichr library Rare Diseases GeneRIF Gene Lists
Set type: genes associated with a disease
Resource: https://www.ncbi.nlm.nih.gov/gene/about-generif

Genes (134):
- STAT4 (signal transducer and activator of transcription 4)
- PDCD1 (programmed cell death 1)
- HLA-A (major histocompatibility complex, class I, A)
- TP73 (tumor protein p73)
- CENPX (centromere protein X)
- FANCE (FA complementation group E)
- RAD51 (RAD51 recombinase)
- MPL (MPL proto-oncogene, thrombopoietin receptor)
- FAN1 (FANCD2 and FANCI associated nuclease 1)
- CYP1A1 (cytochrome P450 family 1 subfamily A member 1)
- FANCL (FA complementation group L)
- FANCI (FA complementation group I)
- FASLG (Fas ligand)
- IL10 (interleukin 10)
- DNA2 (DNA replication helicase/nuclease 2)
- GSTP1 (glutathione S-transferase pi 1)
- RAD18 (RAD18 E3 ubiquitin protein ligase)
- CD34 (CD34 molecule)
- ERCC4 (ERCC excision repair 4, endonuclease catalytic subunit)
- FANCF (FA complementation group F)
- FAAP24 (FA core complex associated protein 24)
- SPTAN1 (spectrin alpha, non-erythrocytic 1)
- TLR9 (toll like receptor 9)
- GATA1 (GATA binding protein 1)
- MECOM (MDS1 and EVI1 complex locus)
- FANCM (FA complementation group M)
- DKC1 (dyskerin pseudouridine synthase 1)
- FOXP3 (forkhead box P3)
- SF3B1 (splicing factor 3b subunit 1)
- VDR (vitamin D receptor)
- FANCB (FA complementation group B)
- BLM (BLM RecQ like helicase)
- ID4 (inhibitor of DNA binding 4)
- RAD51C (RAD51 paralog C)
- CASP3 (caspase 3)
- RPA2 (replication protein A2)
- NBN (nibrin)
- RUNX1 (RUNX family transcription factor 1)
- GATA3 (GATA binding protein 3)
- RBBP8 (RB binding protein 8, endonuclease)
- FAS (Fas cell surface death receptor)
- TP53 (tumor protein p53)
- IL23R (interleukin 23 receptor)
- HLA-DRB1 (major histocompatibility complex, class II, DR beta 1)
- USP12 (ubiquitin specific peptidase 12)
- VEGFA (vascular endothelial growth factor A)
- ERCC1 (ERCC excision repair 1, endonuclease non-catalytic subunit)
- CENPS (centromere protein S)
- DDX11 (DEAD/H-box helicase 11)
- KAT5 (lysine acetyltransferase 5)
- VCAM1 (vascular cell adhesion molecule 1)
- HLA-DQB1 (major histocompatibility complex, class II, DQ beta 1)
- NOTCH1 (notch receptor 1)
- TERT (telomerase reverse transcriptase)
- RPL11 (ribosomal protein L11)
- RPL5 (ribosomal protein L5)
- FAAP20 (FA core complex associated protein 20)
- GSTT1 (glutathione S-transferase theta 1)
- ATR (ATR checkpoint kinase)
- NOP10 (NOP10 ribonucleoprotein)
- USP1 (ubiquitin specific peptidase 1)
- PARP1 (poly(ADP-ribose) polymerase 1)
- TNF (tumor necrosis factor)
- CD59 (CD59 molecule (CD59 blood group))
- CHEK1 (checkpoint kinase 1)
- HLA-C (major histocompatibility complex, class I, C)
- IL12A (interleukin 12A)
- MLH1 (mutL homolog 1)
- CD55 (CD55 molecule (Cromer blood group))
- CSF3 (colony stimulating factor 3)
- BRCA2 (BRCA2 DNA repair associated)
- UHRF1 (ubiquitin like with PHD and ring finger domains 1)
- RPS26 (ribosomal protein S26)
- SLX4 (SLX4 structure-specific endonuclease subunit)
- P2RX7 (purinergic receptor P2X 7)
- MTHFR (methylenetetrahydrofolate reductase)
- THPO (thrombopoietin)
- NHP2 (NHP2 ribonucleoprotein)
- UBE2T (ubiquitin conjugating enzyme E2 T)
- HLA-B (major histocompatibility complex, class I, B)
- FANCD2 (FA complementation group D2)
- FANCA (FA complementation group A)
- GAR1 (GAR1 ribonucleoprotein)
- CXCR4 (C-X-C motif chemokine receptor 4)
- SBDS (SBDS ribosome maturation factor)
- IDO1 (indoleamine 2,3-dioxygenase 1)
- TINF2 (TERF1 interacting nuclear factor 2)
- ASXL1 (ASXL transcriptional regulator 1)
- RPS24 (ribosomal protein S24)
- FANCG (FA complementation group G)
- RPA1 (replication protein A1)
- WT1 (WT1 transcription factor)
- TGFB1 (transforming growth factor beta 1)
- IL6 (interleukin 6)
- HFE (homeostatic iron regulator)
- TNFRSF1B (TNF receptor superfamily member 1B)
- BRIP1 (BRCA1 interacting DNA helicase 1)
- MTOR (mechanistic target of rapamycin kinase)
- CDKN1A (cyclin dependent kinase inhibitor 1A)
- DCLRE1B (DNA cross-link repair 1B)
- GATA2 (GATA binding protein 2)
- HES1 (hes family bHLH transcription factor 1)
- HAVCR2 (hepatitis A virus cellular receptor 2)
- IFNG (interferon gamma)
- RPS14 (ribosomal protein S14)
- BRCA1 (BRCA1 DNA repair associated)
- AKT1 (AKT serine/threonine kinase 1)
- GSTM1 (glutathione S-transferase mu 1)
- CTLA4 (cytotoxic T-lymphocyte associated protein 4)
- EPHX1 (epoxide hydrolase 1)
- CXCL8 (C-X-C motif chemokine ligand 8)
- WDR48 (WD repeat domain 48)
- CYP3A4 (cytochrome P450 family 3 subfamily A member 4)
- TERC (telomerase RNA component)
- EIF2AK2 (eukaryotic translation initiation factor 2 alpha kinase 2)
- PRF1 (perforin 1)
- PIGA (phosphatidylinositol glycan anchor biosynthesis class A)
- TBX21 (T-box transcription factor 21)
- ALDH2 (aldehyde dehydrogenase 2 family member)
- FLVCR1 (FLVCR choline and heme transporter 1)
- PALB2 (partner and localizer of BRCA2)
- CSF3R (colony stimulating factor 3 receptor)
- STN1 (STN1 subunit of CST complex)
- FANCC (FA complementation group C)
- RPS19 (ribosomal protein S19)
- NPM1 (nucleophosmin 1)
- RPL35A (ribosomal protein L35a)
- NQO1 (NAD(P)H quinone dehydrogenase 1)
- RPS17 (ribosomal protein S17)
- STAT3 (signal transducer and activator of transcription 3)
- UBE2A (ubiquitin conjugating enzyme E2 A)
- RFWD3 (ring finger and WD repeat domain 3)
- SH2D1A (SH2 domain containing 1A)
- RPS10 (ribosomal protein S10)
